# dephospho-CoA kinase activity

Organism: Candida dubliniensis CD36
Source: Gene Ontology annotations
Aspect: molecular function
Evidence codes: IEA electronic annotation

Catalysis of the reaction: 3'-dephospho-CoA + ATP = ADP + CoA + 2 H+.

Genes annotated directly (1):
- CD36_54730 (putative dephospho-CoA kinase): enables, IEA

Identifier: GO:0004140
Parent terms: is a kinase activity; is a phosphotransferase activity, alcohol group as acceptor
